protein quality control for misfolded or incompletely synthesized proteins
Aspergillus nidulans FGSC A4, Gene Ontology annotations

The chemical reactions and pathways resulting in the breakdown of misfolded or attenuated proteins.

Identifier: GO:0006515
Synonyms: degradation of misfolded or incompletely synthesized proteins; misfolded or incompletely synthesized protein breakdown; misfolded or incompletely synthesized protein catabolic process; misfolded or incompletely synthesized protein catabolism; misfolded or incompletely synthesized protein degradation; protein quality control (PQC)
Parent terms: is a protein catabolic process
Child terms with annotated genes: nuclear protein quality control by the ubiquitin-proteasome system (5); cytoplasm protein quality control (4); mitochondrial protein quality control (3)
Aspect: biological process
Evidence codes: IBA biological aspect of ancestor; IEA electronic annotation

Genes annotated directly (1):
- pim1: involved in, IBA; IEA

Genes annotated directly: involved in, IBA (7):
- ANIA_01850 (metalloendopeptidase)
- ANIA_02972 (uncharacterized protein)
- ANIA_04162 (TPR domain protein)
- ANIA_05588 (i-AAA protease YME1)
- ANIA_05906 (putative U-box domain protein)
- ANIA_07029 (AFG1 family ATPase)
- ANIA_07736 (putative C2H2 finger and ankyrin domain protein)

Genes annotated directly: involved in, IEA (5):
AN0122, AN10778, ANIA_02210, ANIA_05192, hulA

Further genes annotated to more specific terms (9):
ANIA_00927 ANIA_02238 ANIA_02731 ANIA_08258 ANIA_10874 cdc48 fes1 npl4 sts1
